Organism: Mus musculus
Source: miEAA, NPInter mature

microRNAs (10):
mmu-miR-105 mmu-miR-142a-3p mmu-miR-1955-5p mmu-miR-23a-3p mmu-miR-23b-3p mmu-miR-290a-3p mmu-miR-291b-3p mmu-miR-292a-3p mmu-miR-467a-3p mmu-miR-540-3p

microRNA set: Mis12
